Organism: Canis lupus familiaris
Source: Gene Ontology annotations
Aspect: molecular function
Evidence codes: IBA biological aspect of ancestor; IEA electronic annotation

Genes annotated directly (3):
- PCNA (proliferating cell nuclear antigen): enables, IEA; IBA
- POLG2 (DNA polymerase gamma 2, accessory subunit): enables, IBA; IEA
- TEFM (transcription elongation factor, mitochondrial): enables, IEA

GO term: DNA polymerase processivity factor activity
An enzyme regulator activity that increases the processivity of polymerization by DNA polymerase, by allowing the polymerase to move rapidly along DNA while remaining topologically bound to it.
Identifier: GO:0030337
Synonyms: processivity clamp
Parent terms: is a enzyme activator activity
